Structure: developing vasculature of testis
Species: Mus musculus
Database: Alliance of Genome Resources curated wild-type expression
Identifier: EMAPA:29114
Parent terms: part of testis; part of developing vasculature of reproductive system
Child terms with annotated genes: coelomic vessel (18); interstitial vessel (10)
Aspect: anatomical structure

Genes expressed here (48):
- Myl9 (myosin, light polypeptide 9, regulatory): (TS21, RNA in situ)
- Klhl4 (kelch-like 4): (TS21, RNA in situ)
- Niban1 (niban apoptosis regulator 1): (TS21, RNA in situ)
- Tmem255a (transmembrane protein 255A): (TS21, RNA in situ)
- Efna1 (ephrin A1): (TS21, RNA in situ)
- Foxs1 (forkhead box S1): (TS22, RNA in situ) PMID:18288644
- Notch1 (notch 1): (TS21, RNA in situ) PMID:15882997
- Phf13 (PHD finger protein 13): (TS24, RNA in situ)
- Col4a2 (collagen, type IV, alpha 2): (TS20, RNA in situ)
- Kcnj8 (potassium inwardly-rectifying channel, subfamily J, member 8): (TS21, RNA in situ)
- Casp3 (caspase 3): (TS22, immunohistochemistry) PMID:18288644
- Tcn2 (transcobalamin 2): (TS21, RNA in situ)
- Notch4 (notch 4): (TS21, RNA in situ) PMID:15882997
- Cd34 (CD34 antigen): (TS21, RNA in situ); (TS20, RNA in situ)
- Krt18 (keratin 18): (TS27, RT-PCR) PMID:9810706
- Rbp1 (retinol binding protein 1, cellular): (TS21, RNA in situ)
- Mfap4 (microfibrillar-associated protein 4): (TS21, RNA in situ)
- Aadac (arylacetamide deacetylase): (TS21, RNA in situ)
- Dact1 (dishevelled-binding antagonist of beta-catenin 1): (TS21, RNA in situ)
- Emilin1 (elastin microfibril interfacer 1): (TS21, RNA in situ)
- Actc1 (actin, alpha, cardiac muscle 1): (TS21, RNA in situ)
- Unc5cl (unc-5 family C-terminal like): (TS21, RNA in situ)
- Cldn5 (claudin 5): (TS21, RNA in situ)
- Pdcd10 (programmed cell death 10): (TS27, immunohistochemistry) PMID:26386873
- Dkk1 (dickkopf WNT signaling pathway inhibitor 1): (TS21, RNA in situ)
- Mmrn1 (multimerin 1): (TS21, RNA in situ)
- Synpo (synaptopodin): (TS21, RNA in situ)
- Slc3a1 (solute carrier family 3, member 1): (TS21, RNA in situ)
- Pecam1 (platelet/endothelial cell adhesion molecule 1): (TS21, immunohistochemistry) PMID:18423593; (TS21, immunohistochemistry) PMID:23516551; 13 more
- Tmem100 (transmembrane protein 100): (TS23, RNA in situ)
- Col18a1 (collagen, type XVIII, alpha 1): (TS23, RNA in situ)
- Wsb2 (WD repeat and SOCS box-containing 2): (TS21, immunohistochemistry) PMID:17504919
- Stc1 (stanniocalcin 1): (TS21, RNA in situ)
- Maf (MAF bZIP transcription factor): (TS21, RNA in situ)
- Gpr183 (G protein-coupled receptor 183): (TS21, RNA in situ)
- Fbn1 (fibrillin 1): (TS21, RNA in situ)
- Arx (aristaless related homeobox): (TS20, immunohistochemistry) PMID:12379852; (TS22, immunohistochemistry) PMID:12379852
- Nphp1 (nephronophthisis 1 (juvenile) homolog (human)): (TS21, RNA in situ)
- Csrp1 (cysteine and glycine-rich protein 1): (TS21, RNA in situ)
- Tgfb1i1 (transforming growth factor beta 1 induced transcript 1): (TS21, RNA in situ)
- Krt8 (keratin 8): (TS27, RT-PCR) PMID:9810706
- Myh11 (myosin, heavy polypeptide 11, smooth muscle): (TS23, RNA in situ); (TS20, RNA in situ) PMID:17452023
- Sostdc1 (sclerostin domain containing 1): (TS21, RNA in situ)
- Notch3 (notch 3): (TS21, RNA in situ) PMID:15882997
- Itih5 (inter-alpha-trypsin inhibitor, heavy chain 5): (TS21, RNA in situ)
- Emcn (endomucin): (TS24, immunohistochemistry) PMID:26637965
- Kdr (kinase insert domain protein receptor): (TS21, knock-in reporter) PMID:20848132; (TS24, knock-in reporter) PMID:20848132; 2 more
- Hbb-bh1 (hemoglobin Z, beta-like embryonic chain): (TS22, RNA in situ); (TS24, RNA in situ); 1 more

Further genes annotated to more specific terms (8):
- Prss23 (serine protease 23)
- Htra1 (HtrA serine peptidase 1)
- Acta2 (actin alpha 2, smooth muscle, aorta)
- Egfl7 (EGF-like domain 7)
- Trpc3 (transient receptor potential cation channel, subfamily C, member 3)
- Hspg2 (perlecan (heparan sulfate proteoglycan 2))
- Met (met proto-oncogene, receptor tyrosine kinase)
- Tgfbr3 (transforming growth factor, beta receptor III)
